Therapeutic Target Database, patented-recorded target

Drugs by highest clinical status
Patented: Macrocycle derivative 6 (inhibitor); PMID30107136-Compound-Example12 (inhibitor); Macrocycle derivative 1 (inhibitor); Macrocycle derivative 9 (inhibitor); Macrocycle derivative 2 (inhibitor); Biaryl compound 1 (inhibitor); Macrocycle derivative 3 (inhibitor); PMID30107136-Compound-Example11 (inhibitor); Macrocycle derivative 8 (inhibitor); Biaryl compound 2 (inhibitor); Macrocycle derivative 5 (inhibitor); Macrocycle derivative 7 (inhibitor); Macrocycle derivative 4 (inhibitor)

Function: Augments activated alloreactive CD4+ T cell proliferation and apoptosis and ameliorates acute graft versus host disease
Synonyms: T-lymphocyte activation antigen CD80/Programmed cell death 1 ligand 1 PPI
Gene: CD80-CD274
Target: CD80-PD-L1 interaction (CD80/PD-L1 PPI)
